Organism: Homo sapiens
Source: MSigDB 2026.2.Hs, Human Phenotype Ontology

Members (10):
- FOXE1 (forkhead box E1)
- HABP2 (hyaluronan binding protein 2)
- HRAS (HRas proto-oncogene, GTPase)
- MINPP1 (multiple inositol-polyphosphate phosphatase 1)
- NRAS (NRAS proto-oncogene, GTPase)
- PDE11A (phosphodiesterase 11A)
- PRKAR1A (protein kinase cAMP-dependent type I regulatory subunit alpha)
- PTEN (phosphatase and tensin homolog)
- SRGAP1 (SLIT-ROBO Rho GTPase activating protein 1)
- TG (thyroglobulin)

Set: HP_FOLLICULAR_THYROID_CARCINOMA
Follicular thyroid carcinoma. The presence of an follicular adenocarcinoma of the thyroid gland. [https://orcid.org/0000-0002-0736-9199]
Exact source: HP:0006731
